Organism: Homo sapiens
Source: Harmonizome dataset Pathway Commons Protein-Protein Interactions
Set type: interacting protein
Association: protein-protein associations from low-throughput or high-throughput protein-protein interaction data
Measurement: association by data aggregation

Genes (954):
AARS1, ABCE1, ABCF1, ACACA, ACAT1, ACLY, ACO2, ACOT13, ACP1, ACSM3, ACTA1, ACTA2, ACTB, ACTBL2, ACTC1, ACTN1, ACTN2, ACTN4, ACTR2, ACTR3, ADAMTSL4, AFDN, AGFG1, AHCYL1, AHCYL2,
AHNAK, AIMP2, AK2, AKR1C1, AKR7A2, AKT1, ALB, ALDH18A1, ALDH1B1, ALDOA, ALYREF, ANKHD1, ANKRD17, ANP32B, ANXA1, ANXA2, AP2A1, AP2A2, AP2B1, AP2M1, AP2S1, APEH, APLP1, APOBEC3C, APOE,
APRT, ARAP1, ARCN1, ARF1, ARF5, ARF6, ARHGAP32, ARHGEF1, ARL2, ARPC3, ARPC4, ARPC5, ARR3, ARRB1, ARRB2, ASNS, ASPRV1, ATAD3A, ATG7, ATP5F1A, ATP5F1B, ATP5F1C, ATP5ME, ATP5PO, ATP6V1B2,
ATXN1, ATXN2L, BACH2, BAG2, BAG6, BCAR1, BLVRB, BMP2K, BOLA2, BROX, BSPRY, BUB3, BYSL, BZW2, C1QBP, CACYBP, CAD, CALD1, CALM1, CALML3, CALML5, CAND1, CAP1, CAPN1, CAPNS1,
CAPRIN1, CAPZA1, CAPZB, CBL, CBX3, CCAR1, CCT2, CCT3, CCT4, CCT5, CCT6A, CCT7, CCT8, CD2AP, CDH1, CDK1, CDK2, CDSN, CELF2, CFL1, CHCHD3, CHD4, CHMP2A, CHMP4B, CIRBP,
CKAP5, CLIC1, CLIC2, CLIC5, CLNS1A, CLTA, CLTB, CLTC, CNBP, CNN2, CNOT1, COASY, COMT, COPA, COPB1, COPE, COPG1, CORO1B, CORO1C, CPNE1, CPNE8, CPSF6, CPSF7, CSE1L, CSN2,
CSNK1A1, CSNK1A1L, CSNK2A1, CSNK2B, CTNNA1, CTNNB1, CTNND1, CTSD, CTSH, CTTN, CYCS, DAB2, DARS1, DAZAP1, DBN1, DCAF1, DDOST, DDX1, DDX17, DDX18, DDX21, DDX39B, DDX3X, DDX42, DDX47,
DDX5, DDX6, DECR1, DGKE, DGKG, DGKH, DGKZ, DHRS2, DHX15, DHX16, DHX30, DIAPH1, DIMT1, DLD, DMD, DNAH3, DNAJB1, DNAJB6, DNAJC7, DNM1, DNM2, DNMT1, DPY30, DRG1, DSC1,
DYNC1H1, EBNA1BP2, ECPAS, EDC4, EEF1A2, EEF1B2, EEF1D, EEF1E1, EEF2, EFTUD2, EIF2S1, EIF2S3, EIF3A, EIF3B, EIF3C, EIF3D, EIF3E, EIF3F, EIF3I, EIF3K, EIF3L, EIF4A1, EIF4A3, EIF4B, EIF4E,
EIF4G1, EIF4G2, EIF4H, EIF5, EIF5B, EIF6, ELAVL1, EMD, EMG1, ENAH, ENO1, EPB41, EPN1, EPRS1, EPS15, EPS15L1, ERCC1, ERCC4, ERLIN1, ERLIN2, ESD, ESYT1, ESYT2, ETF1, F2,
F7, FABP5, FARSB, FASN, FAU, FBL, FBLN2, FDFT1, FEN1, FERMT2, FERMT3, FKBP4, FLG, FLNA, FLNB, FLNC, FLOT1, FLOT2, FN1, FSCN1, FUBP1, FUBP3, FUS, G3BP1, G6PD,
GALE, GALK1, GANAB, GAPDH, GAR1, GARS1, GART, GDI2, GLRX3, GLUD1, GMPS, GNAI3, GNB1, GNB1L, GOLGA7, GP1BB, GRB2, GRIP1, GSN, GSTK1, GSTO1, GSTP1, GTF2B, GTPBP4, H1-10,
H1-2, H1-4, H1-5, H2AC1, H2AC13, H2AX, H2AZ2, H2BC11, H2BC12L, H2BC13, H2BC17, H3-4, H4C6, HADHA, HBA2, HBE1, HBG1, HBG2, HBZ, HDAC1, HDLBP, HEATR1, HIP1, HIP1R, HIPK3,
HK2, HMGA1, HMGB1, HMGB2, HNRNPA0, HNRNPA1, HNRNPA2B1, HNRNPA3, HNRNPAB, HNRNPC, HNRNPD, HNRNPDL, HNRNPF, HNRNPH1, HNRNPH2, HNRNPH3, HNRNPK, HNRNPL, HNRNPM, HNRNPR, HNRNPU, HP, HP1BP3, HSD17B10, HSP90AA1,
HSP90AB1, HSPA1B, HSPA5, HSPA7, HSPA8, HSPA9, HSPB1, HSPD1, HSPE1, HSPG2, IARS1, IDI1, IGF2BP1, IGF2BP2, IGF2BP3, IGF2R, IGHA1, IGHG1, IGHM, IGKV1-5, IGLC1, ILF2, ILF3, ILK, IMMT,
IMPDH2, INA, INPPL1, IPO4, IPO5, IPO7, IQGAP1, IST1, ITGA4, ITGA5, ITGAV, ITGB1, ITSN2, JUP, KANK2, KARS1, KCTD3, KEAP1, KHSRP, KIDINS220, KIF2C, KIF3A, KPNA1, KPNA2, KPNA3,
KPNA4, KPNB1, KRT1, KRT10, KRT16, KRT18, KRT19, KRT2, KRT31, KRT4, KRT5, KRT6A, KRT8, KRT9, KTN1, LARP1, LARS1, LASP1, LATS1, LCP1, LDHA, LDHB, LGALS1, LIMA1, LMNA,
LMNB1, LONP1, LPP, LRBA, LRPPRC, LRRC59, LSM12, LSM3, LYPLA1, LYPLA2, MACF1, MACROD1, MACROH2A1, MAGED1, MAP3K1, MAP4, MAPRE1, MARS1, MATR3, MBNL1, MCM2, MCM3, MCM4, MCM5, MCM6,
MCM7, MDH2, MDN1, MEMO1, MIF, MKLN1, MPP1, MPRIP, MRPL13, MRPL19, MRPL43, MRPS23, MRPS28, MRPS34, MRPS6, MRTO4, MSH2, MSI2, MSN, MTHFD1, MTREX, MYBBP1A, MYH10, MYH11, MYH9,
MYL12B, MYL4, MYL6, MYO18A, MYO1C, NAA15, NAA38, NACA, NAPA, NAPG, NARS1, NAT10, NCAPD3, NCBP1, NDUFA2, NDUFA5, NDUFA9, NDUFS1, NDUFS3, NDUFV2, NEBL, NECAP2, NEDD8, NEDD9, NHP2,
NIBAN2, NOLC1, NONO, NOP10, NOP58, NPM1, NQO1, NSUN2, NTPCR, NUCLEOLIN, NUDC, NUDT21, NUP153, NUP155, NUP188, NUP205, NUP210, NUP214, NUP50, NUP93, OLA1, OPRM1, PA2G4, PABPC1, PABPC4,
PAFAH1B2, PAFAH1B3, PAICS, PAPOLA, PARP1, PCBP1, PCBP2, PCM1, PCMT1, PCNA, PDAP1, PDCD10, PDCD5, PDCD6, PDCD6IP, PDHA1, PDHB, PDIA6, PDLIM5, PELP1, PES1, PFDN2, PFKL, PFKP, PFN1,
PGAM5, PGK1, PHB1, PHB2, PHF5A, PHGDH, PI4KA, PICALM, PIK3C2A, PIK3R2, PIN1, PKM, PLA1A, PLEC, PMVK, PNP, POLR1A, POLR1C, POLR1E, POLR1G, POLR2C, POLR2E, POTEKP, PPA1, PPARG,
PPIA, PPIB, PPID, PPIH, PPIL1, PPM1A, PPM1B, PPP1CA, PPP1CB, PPP2CA, PPP2R1A, PPP2R3A, PPT1, PRDX1, PRDX2, PRDX3, PRDX6, PRKCB, PRKCI, PRKDC, PRMT1, PRMT5, PRPF19, PRPF3, PRPF4,
PRPS2, PRRC2C, PSMA1, PSMA2, PSMA3, PSMA4, PSMA5, PSMA6, PSMA7, PSMB1, PSMB2, PSMB3, PSMB5, PSMB6, PSMC5, PSMC6, PSMD11, PSMD12, PSMD13, PSMD2, PSMD3, PSMD9, PSME3, PSMG1, PSMG2,
PTBP1, PTCH2, PTGES3, PTPN11, PTPN23, PUF60, PUM1, PXN, PYCR1, PYCR2, QARS, QKI, RAB10, RAB11B, RAB35, RAB5C, RAB7A, RABEPK, RAC1, RAC2, RACK1, RAE1, RALY, RAN, RANBP1,
RANBP9, RANGAP1, RAP1B, RAP2B, RARS1, RAVER1, RBBP4, RBM10, RBM12, RBM14, RBM3, RBM4, RBMX, RCC1, RCC2, RCN1, RFC4, RGS2, RGS3, RNH1, ROCK1, RPA1, RPA2, RPH3AL, RPL10,
RPL10A, RPL11, RPL12, RPL13, RPL13A, RPL14, RPL15, RPL17, RPL18, RPL18A, RPL19, RPL21, RPL22, RPL23, RPL23A, RPL24, RPL26, RPL27A, RPL28, RPL29, RPL3, RPL30, RPL31, RPL35, RPL36,
RPL38, RPL4, RPL5, RPL6, RPL7, RPL7A, RPL8, RPLP0, RPLP2, RPN1, RPS10, RPS11, RPS13, RPS14, RPS15, RPS15A, RPS16, RPS18, RPS19, RPS2, RPS20, RPS21, RPS23, RPS24, RPS25,
RPS26, RPS27, RPS28, RPS3, RPS3A, RPS4X, RPS5, RPS6, RPS7, RPS8, RPS9, RPSA, RSL1D1, RSU1, RTCB, RTRAF, RUVBL2, S100A7, S100A8, S100A9, SAG, SAR1A, SAR1B, SARS1, SART3,
SCAP, SCRIB, SCYL2, SDCBP, SDHA, SDHB, SEC22B, SEC23B, SEC24C, SEC31A, SEC61B, SEPTIN11, SEPTIN2, SEPTIN7, SEPTIN9, SERPINA1, SERPINB4, SERPINB5, SET, SF1, SF3A3, SF3B1, SF3B2, SF3B3, SFPQ,
SIPA1, SLC25A1, SLC25A13, SLC25A5, SLC2A1, SLC3A2, SLIRP, SLX4, SLX4IP, SMAP2, SMARCA5, SMCHD1, SNAP23, SNAP29, SND1, SNRNP200, SNRNP70, SNRPA, SNRPA1, SNRPB, SNRPD1, SNRPD2, SNRPD3, SNRPE, SNRPF,
SNU13, SNX3, SNX5, SPIN1, SPTBN1, SQSTM1, SREBF2, SRI, SRM, SRP14, SRP9, SRSF1, SRSF3, SRSF6, SRSF9, SSB, SSBP1, SSRP1, ST13, STAT5B, STIP1, STK38, STK38L, STMN1, STOM,
STON2, STRAP, STX4, STXBP3, STXBP5, SUB1, SUMO1, SUPT5H, SYK, SYNCRIP, TAGLN2, TALDO1, TARDBP, TARS1, TBC1D15, TCERG1, TCOF1, TCP1, TES, TF, TFAM, TFRC, TGM2, TGM3, THOC2,
THRAP3, TIA1, TIAL1, TIMM44, TJP2, TK1, TKT, TLN1, TMOD3, TMPO, TNPO1, TOMM34, TOP1, TOP2A, TPM1, TPM3, TPM4, TPR, TRAP1, TRAPPC3, TRIM28, TRIP6, TTC9C, TTLL12, TTN,
TUBA1C, TUBA3C, TUBA4A, TUBB, TUBB4B, TUBB6, TUFM, TXN, TYMS, U2AF1, U2AF2, UBA52, UBAP2L, UBB, UBC, UBE2B, UBE2I, UBE2L3, UBE2M, UBE2N, UBE2NL, UBE2O, UBE2V1, UBE2V2, UBL5,
UBL7, UBR4, UBR5, UBXN7, UCHL3, UCK2, UFC1, UGP2, UPF1, USP15, USP24, USP39, USP9X, UTP18, VAMP8, VAPA, VARS1, VASP, VAV1, VAV3, VCAM1, VCL, VCP, VDAC1, VDAC2,
VHL, VIM, VPS26A, VPS28, VPS35, VTA1, WDR36, WDR77, WNK1, XPO1, XPO5, XRCC5, XRCC6, YARS1, YBX1, YES1, YTHDF2, YWHAB, YWHAE, YWHAG, YWHAH, YWHAQ, YWHAZ, ZC3H7B, ZHX1,
ZNF384, ZNRD2, ZRANB2, ZW10

Gene list: ZYX
zyxin. Focal adhesions are actin-rich structures that enable cells to adhere to the extracellular matrix and at which protein complexes involved in signal transduction assemble. Zyxin is a zinc-binding phosphoprotein that concentrates at focal adhesions and along the actin cytoskeleton. Zyxin has an N-terminal proline-rich domain and three LIM domains in its C-terminal half. The proline-rich domain may interact with SH3 domains of proteins involved in signal transduction pathways while the LIM domains are likely involved in protein-protein binding. Zyxin may function as a messenger in the signal transduction pathway that mediates adhesion-stimulated changes in gene expression and may modulate the cytoskeletal organization of actin bundles. Alternative splicing results in multiple transcript variants that encode the same isoform. [provided by RefSeq, Jul 2008] (NCBI Entrez Gene Database, 7791)
Link: http://www.ncbi.nlm.nih.gov/gene/7791
